# ataxia telangiectasia

Organism: Xenopus tropicalis
Source: Alliance of Genome Resources disease annotations
Evidence codes: IEA electronic annotation

An autosomal recessive cerebellar ataxia that is characterized by cerebellar ataxia, telangiectases, immune defects, and a predisposition to malignancy and that has material basis in homozygous or compound heterozygous mutation in the ATM gene on chromosome 11q22.

Associated genes (16):
- il6 (interleukin 6): marker via orthology, IEA based on IL6 (Hsa)
- hspa1l (heat shock protein family A (Hsp70) member 1 like): implicated via orthology, IEA based on Hsc70-4 (Dme)
- tp63 (tumor protein p63): implicated via orthology, IEA based on p53 (Dme)
- hspa8 (heat shock protein family A (Hsp70) member 8): implicated via orthology, IEA based on Hsc70-4 (Dme)
- atr (ATR serine/threonine kinase): implicated via orthology, IEA based on MEC1 (Sce), mei-41 (Dme)
- ifng (interferon gamma): implicated via orthology, IEA based on IFNG (Hsa)
- bax (BCL2-associated X protein): implicated via orthology, IEA based on BAX (Hsa)
- tp73 (tumor protein p73): implicated via orthology, IEA based on p53 (Dme)
- hdac4 (histone deacetylase 4): marker via orthology, IEA based on HDAC4 (Hsa)
- tp53 (tumor protein p53): implicated via orthology, IEA based on p53 (Dme)
- hspa2 (heat shock protein family A (Hsp70) member 2): implicated via orthology, IEA based on Hsc70-4 (Dme)
- hspa1b (heat shock protein family A (Hsp70) member 1B): implicated via orthology, IEA based on Hsc70-4 (Dme)
- hspa1a (heat shock protein family A (Hsp70) member 1A): implicated via orthology, IEA based on Hsc70-4 (Dme)
- atm (ATM serine/threonine kinase): implicated via orthology, IEA based on ATM (Hsa), Atm (Mmu), Atm (Rno), TEL1 (Sce), atm-1 (Cel), te
- bak1 (BCL2 antagonist/killer 1): implicated via orthology, IEA based on BAK1 (Hsa)
- hsp70 (heat shock 70kDa protein): implicated via orthology, IEA based on Hsc70-4 (Dme)

Further genes annotated to more specific terms (4):
- pnkp (polynucleotide kinase 3'-phosphatase)
- pik3r5 (phosphoinositide-3-kinase regulatory subunit 5)
- mre11 (MRE11 homolog, double strand break repair nuclease)
- pcna (proliferating cell nuclear antigen)

Identifier: DOID:12704
Synonyms: AT; AT1; ataxia telangiectasia syndrome; Boder-Sedgwick syndrome; cerebello-oculocutaneous telangiectasia; Louis-Bar syndrome
Parent terms: is a autosomal recessive cerebellar ataxia; is a telangiectasis; is a primary immunodeficiency disease; is a Neurocutaneous Syndromes; is a DNA Repair-Deficiency Disorders
Child terms with annotated genes: ataxia-oculomotor apraxia 3 (1); ataxia-oculomotor apraxia 4 (1); Ataxia Telangiectasia Like Disorder (2)
